Leiomyosarcoma
Homo sapiens, Enrichr library Rare Diseases AutoRIF ARCHS4 Predictions

Set type: genes associated with a disease
Resource: https://amp.pharm.mssm.edu/geneshot/

Genes (200):
ABCC1 ABCD1 ABL1 ACIN1 ACTN1 ACTN4 AKT1 AKT1S1 ANAPC2 ANKRD52 AP1B1 AP3D1 APH1A ARFGAP1 ARHGEF11 ARHGEF2 ATP13A3 ATXN2L ATXN7L3 BAG6 BAX BLTP2 CALR CAPNS1 CAPZB
CARM1 CCAR2 CCDC71 CDC42BPB CENPB CERS2 CHMP4B CHPF2 CLCN7 CLPTM1 CLUH CMTR1 CNOT1 CNOT3 CPSF7 CTSZ CYFIP1 DCAF15 DHX37 DHX38 DLST DNM2 DOT1L EEF2 EIF3B
EIF4G1 EIF4H ERF ETF1 FAM120A FBXL19 FLII FLNA FURIN GAA GALNT2 GANAB GATAD2A GCN1 GPR107 GRINA GRN GTF3C1 HCFC1 HDGF HDLBP HIRA HMGXB3 HNRNPL HNRNPUL1
HTT HUWE1 INCENP INF2 INPPL1 INTS1 IPO7 IRAK1 ISY1-RAB43 KDM5C KHSRP KLF16 LAMP1 LASP1 LMNB1 LMNB2 LONP1 LRRC59 MAN2B1 MAPKAP1 MAPKAPK2 MGAT1 MLEC MMP14 MOGS
MYBBP1A MYH9 MYO1C MYO1E MYO9B NACC1 NAGLU NCOR2 NDST1 NECTIN2 NELFB NFKB2 NIBAN2 NOMO1 NOP9 NUCB1 OGFR P4HB PACSIN2 PCNX3 PES1 PHRF1 PI4K2B PIEZO1 PIP5K1A
PKM PLCB3 PLEKHM2 PLXNB2 PLXND1 PNPLA6 POM121 PPIF PPP6R1 PRKCSH PRPF19 PRPF8 PRRC2A PSMD3 PTBP1 PTPA PTPN1 RAB35 RAB5C RAD23B RAPGEF1 REXO1 RPTOR RRBP1 SART1
SBNO2 SCAF1 SDF4 SEC16A SEC61A1 SENP3 SEPTIN9 SLC39A7 SLC4A2 SLC7A1 SMG5 SND1 SNX9 SPHK1 SRRT STRN4 SUPT6H SURF4 SZRD1 TAF15 TAOK2 TFE3 TICAM1 TJP2 TLN1
TMEM63B TNIP1 TPD52L2 TPM4 TRAF7 TRAPPC10 TRIM25 TRIM28 TRIP10 TRIP12 TRRAP TTYH3 U2AF2 UBE2Z UBR4 UBTF UPF1 VAC14 VCP WDR1 WDR81 XAB2 YKT6 ZC3H7B ZDHHC5
